Developmental dysplasia of hip
Homo sapiens, Enrichr library Rare Diseases AutoRIF Gene Lists

Set type: genes associated with a disease
Resource: https://amp.pharm.mssm.edu/geneshot/

Genes (269):
ACR, OAT, RYR2, AFP, GRN, TYR, C1R, SCT, SIL1, PAH, CPE, PURA, MMP13, ACE, KIT, RTEL1, PTS, G6PD, ACVR1, GPC3, CC2D2A, BAD, CBLC, HRC, ANG,
UBQLN1, TNF, LRP5, NTRK1, TERT, FGG, UFSP1, MYH10, CDC42, FH, POLI, TF, SRY, MEFV, ECEL1, RHO, F2, CHST3, CBS, MTHFR, NFATC1, NUMB, SOX9, CPO, PPP2R3C,
MAP2K2, TGFB1, RAN, MSC, PARN, ACD, RYR3, ERG, CDA, EZR, KY, ADM, DYNC1H1, PITX1, CD4, ADAMTS4, COL3A1, COL15A1, GAN, LHX1, UFM1, MALL, SOX10, DPT, HLA-C,
CBL, PCNT, IDE, BICD2, TARS1, CFI, TPO, PTPRD, KIF27, VPS33B, NFKBIA, PALM, TAT, BMPR2, HP, POLL, BROX, DMRT2, CHSY1, AAGAB, CAPS, FOS, CDKN1C, IL6, HSPA9,
KMT2A, C2, CCS, HRAS, EDA, XK, PLOD1, ARL13B, CFH, OLAH, FLNB, DKC1, CASP3, SCN4A, CMBL, GEM, PIP, ACAN, PAX9, EXT1, F3, SPR, CASP8, UBC, MAL,
PRL, MARS1, ITCH, GPC4, RBM8A, STRAP, MASP1, ARC, WNT10B, CAD, TBX4, SCIN, HLA-A, CARS1, HSPG2, CUL7, NKX2-1, DCT, OSCAR, PRKN, PAPPA2, EZH2, ATP6V0A2, PARD3B, TRPS1,
NFIA, CCN6, KCNQ3, DNAJC21, UFSP2, MATN3, GAPDH, TNN, C5, FGD3, PRDM5, SRI, PCNA, NAV1, COL1A2, MT-CO2, PTGS2, FES, ACP5, CPM, BMP2, DOLK, KANSL1, BCR, HBM,
ZNF469, INHA, ADA, LRP8, HLA-B, MSN, SUMF1, BMP2K, COL6A4P1, ADAM12, MTM1, RAD21, RB1, CAST, POR, EVC, CX3CR1, SMO, FN1, ADAMTS5, TBX2, VDR, CORIN, HYDIN2, COL1A1,
RECK, LARS1, LONP1, TANK, HIP1, RYR1, LAT, DMRTB1, AGA, COLEC11, C3, ATP2B4, BAX, HOXB9, APP, CRP, NPL, ATM, FBN1, SETBP1, AMT, DNMT3A, HOXD9, PGD, LIF,
RUNX2, RRH, COIL, TRIO, DKK1, SMAD1, CFP, ABO, ASPN, C6, POLE, MBP, TGFB2, SMARCAL1, SP1, WDR73, ABR, CFD, C7, TINF2, SMS, RMI1, MSX1, COL2A1, NES,
RHD, BOK, NSD1, TBX1, HNRNPK, SYNGAP1, PAM, REN, MECP2, KL, GORAB, PYCR1, C1S, LBP, GDF5, COL9A3, WNT1, PON2, LMNB1
